Organism: Homo sapiens
Source: miEAA, miRWalk GO mature

microRNAs (5):
- hsa-miR-148b-3p
- hsa-miR-181a-5p
- hsa-miR-335-5p
- hsa-miR-7-5p
- hsa-miR-877-5p

microRNA set: GO0043049 otic placode formation
